BMS-654457
Homo sapiens, Probes & Drugs

Targets (12):
- PROC (protein C, inactivator of coagulation factors Va and VIIIa): biochemical pActivity 7.14
- F10 (coagulation factor X): biochemical pActivity 5.86
- PLAU (plasminogen activator, urokinase): biochemical pActivity 5.68
- F7 (coagulation factor VII): biochemical pActivity 6.2
- F11 (coagulation factor XI): biochemical pActivity 8.17
- PRSS1 (serine protease 1): biochemical pActivity 6.13
- PRSS2 (serine protease 2): biochemical pActivity 6.13
- PLAT (plasminogen activator, tissue type): biochemical pActivity 5.77
- PRSS3 (serine protease 3): biochemical pActivity 6.13
- PLG (plasminogen): biochemical pActivity 6.04
- F2 (coagulation factor II, thrombin): biochemical pActivity 4.9
- KLKB1 (kallikrein B1): biochemical pActivity 8.34
